Gene set: alzheimer's
Species: Homo sapiens
Database: Harmonizome dataset Phosphosite Textmining Biological Term Annotations
Description: A dementia that results in progressive memory loss, impaired thinking, disorientation, and changes in personality and mood starting in late middle age and leads in advanced cases to a profound decline in cognitive and physical functioning and is marked histologically by the degeneration of brain neurons especially in the cerebral cortex and by the presence of neurofibrillary tangles and plaques containing beta-amyloid. It is characterized by memory lapses, confusion, emotional instability and progressive loss of mental ability.. A progressive, neurodegenerative disease characterized by loss of function and death of nerve cells in several areas of the brain leading to loss of cognitive function such as memory and language.|A degenerative disease of the BRAIN characterized by the insidious onset of DEMENTIA. Impairment of MEMORY, judgment, attention span, and problem solving skills are followed by severe APRAXIAS and a global loss of cognitive abilities. The condition primarily occurs after age 60, and is marked pathologically by severe cortical atrophy and the triad of SENILE PLAQUES; NEUROFIBRILLARY TANGLES; and NEUROPIL THREADS. (From Adams et al., Principles of Neurology, 6th ed, pp1049-57)|A dementia which is an incurable disease of unknown cause, starting in late middle age or in old age, that results in progressive memory loss, impaired thinking, disorientation, and changes in personality and mood, that leads in advanced cases to a profound decline in cognitive and physical functioning, and that is marked histologically by the degeneration of brain neurons especially in the cerebral cortex and by the presence of neurofibrillary tangles and plaques containing beta-amyloid. (Experimental Factor Ontology, EFO_0000249)
Set type: biological term
Association: protein-biological term associations by occurrence of biological term in abstracts of publications describing phosphosite on protein
Measurement: association by text-mining

Genes (66):
ADAM17, AKT1, APEX1, APLP2, APP, ATXN1, BACE1, BAD, CAMK2A, CAMK2B, CASP6, CDK5R1, CLU, CPLX2, CREB1, CRYAB, CTNNB1, DAB1, DLG4, DLGAP1, DPYSL2, DPYSL3, ELK1, ENSA, FOXO1,
FOXO3, FZR1, GRIA1, GRIA2, GRIN2B, GSK3A, GSK3B, HDAC6, INSR, JUN, LRP1, MAOA, MAP2K1, MAP2K2, MAPK1, MAPK14, MAPK3, MAPK8, MAPK9, MAPKAPK2, MAPT, MARK2, NOS3, NR3C1, PIK3C3,
PPP2CA, PRKCB, PSEN1, PSEN2, PTK2, PTPN5, PXN, RAF1, RELA, RPS6KB1, SET, SHC1, SNCA, SRC, STXBP1, YAP1
